# Ahcyl2

Organism: Mus musculus
Source: miEAA, NPInter mature

microRNAs (3):
- mmu-miR-138-1-3p
- mmu-miR-145a-3p
- mmu-miR-455-3p
